microRNA set: Stau2
Species: Mus musculus
Database: miEAA, miRTarBase mature

microRNAs (2):
mmu-miR-340-5p mmu-miR-541-5p
